Organism: Homo sapiens
Source: Harmonizome dataset GWAS Catalog SNP-Phenotype Associations
Set type: phenotype
Association: gene-phenotype associations by manual GWAS curation
Measurement: genetic association by data aggregation from genome-wide association and other genetic association studies

Genes (16):
- DYNC2H1 (dynein cytoplasmic 2 heavy chain 1)
- C2CD2 (C2 calcium dependent domain containing 2)
- IL2RB (interleukin 2 receptor subunit beta)
- STXBP5 (syntaxin binding protein 5)
- PARD3B (par-3 family cell polarity regulator beta)
- DSCAM (DS cell adhesion molecule)
- DCUN1D5 (defective in cullin neddylation 1 domain containing 5)
- ZFPM2 (zinc finger protein, FOG family member 2)
- DUSP14 (dual specificity phosphatase 14)
- NAA60 (N-alpha-acetyltransferase 60, NatF catalytic subunit)
- NAV3 (neuron navigator 3)
- GMDS-DT (GMDS divergent transcript)
- ZNF229 (zinc finger protein 229)
- VWA8 (von Willebrand factor A domain containing 8)
- SPON1 (spondin 1)
- AHCYL2 (adenosylhomocysteinase like 2)

Gene list: Tuberculosis
A primary bacterial infectious disease that is located_in lungs, located_in lymph nodes, located_in pericardium, located_in brain, located_in pleura or located_in gastrointestinal tract, has_material_basis_in Mycobacterium tuberculosis, which is transmitted_by droplets released into the air when an infected person coughs or sneezes. (Human Disease Ontology, DOID_399)
Link: https://www.ebi.ac.uk/gwas/search?query=Tuberculosis
